Organism: Homo sapiens
Source: DSigDB
Evidence: text mining of abstracts

Genes named with it (1):
- ARSA (arylsulfatase A): PMID 24282774, 20394250, 24353587, 21786523, 21804708, 20650046

Compound: Atracurium besylate
